Phenotype: organism pathogen response variant
Species: Caenorhabditis elegans
Database: WormBase phenotype annotations
Description: Animals exhibit variations in their response to disease causing agents, compared to control. Pathogen response includes prevention, damage control and recovery from the infection caused by the attack.
Identifier: WBPhenotype:0001012
Parent terms: is a organism stress response variant
Child terms with annotated genes: pathogen susceptibility increased (354); pathogen resistance increased (164); pathogen adherence variant (43); pathogen infected pharynx variant (4); pathogen load variant (46); pathogen induced gene expression variant (371); innate immune response variant (359); pathogen release variant (5); pathogen avoidance variant (24); organism pathogen response defective (1)
Further genes annotated only to more specific terms: 799

Genes whose perturbation gives this phenotype (63):
- R13H8.3 (ncRNA): (allele) WBPaper00041568
- smg-2 (Regulator of nonsense transcripts 1): (allele) WBPaper00040453
- spp-1 (Saposin B-type domain-containing protein): (allele) WBPaper00055320
- R13H8.6: (allele) WBPaper00041568
- srf-10: (allele) WBPaper00037686
- ced-1 (Cell death abnormality protein 1): (allele) WBPaper00032003
- rack-1 (Small ribosomal subunit protein RACK1): (RNAi) WBPaper00033094
- glp-1 (glp-1/Notch intracellular domain): (RNAi) WBPaper00036722
- ilys-3 (Invertebrate-type lysozyme 3): (RNAi) WBPaper00027722
- plc-3 (1-phosphatidylinositol 4,5-bisphosphate phosphodiesterase gamma plc-3): (RNAi) WBPaper00033094
- bus-12 (uncharacterized protein): (allele) WBPaper00037686
- bus-2 (Hexosyltransferase): (allele) WBPaper00037686
- hsp-16.21 (SHSP domain-containing protein): (RNAi) WBPaper00028419
- spg-7 (AFG3-like protein spg-7): (RNAi) WBPaper00062467
- unc-31 (Calcium-dependent secretion activator): (RNAi) WBPaper00067603
- nsy-1 (Mitogen-activated protein kinase kinase kinase nsy-1;mitogen-activated protein kinase kinase kinase): (allele) WBPaper00055320; (RNAi) WBPaper00031023
- vit-4 (Vitellogenin-4): (RNAi) WBPaper00042464
- sek-1 (Dual specificity mitogen-activated protein kinase kinase sek-1): (allele) WBPaper00038304; (allele) WBPaper00055320; (RNAi) WBPaper00031023
- abf-3 (AntiBacterial Factor related): (allele) WBPaper00055320
- unc-13 (Phorbol ester/diacylglycerol-binding protein unc-13;Protein kinase C): (RNAi) WBPaper00067603
- alh-10 (Aldehyde dehydrogenase domain-containing protein): (RNAi) WBPaper00027722
- nhr-49 (NR LBD domain-containing protein;Nuclear hormone receptor family member nhr-49): (RNAi) WBPaper00067603
- skn-1 (BZIP domain-containing protein;Protein skinhead-1): (allele) WBPaper00049281
- pmk-1 (Mitogen-activated protein kinase pmk-1): (allele) WBPaper00038304; (RNAi) WBPaper00031023
- R13H8.5 (ncRNA): (allele) WBPaper00041568
- nhr-45 (Nuclear Hormone Receptor family): (allele) WBPaper00056290
- npr-1 (Neuropeptide receptor npr-1): (allele) WBPaper00032196
- pals-25 (Protein containing ALS2cr12 (ALS2CR12) signature): (allele) WBPaper00056034
- C47E8.11 (uncharacterized protein): (RNAi) WBPaper00028419
- Y41C4A.32 (Beta'-coat protein): (RNAi) WBPaper00043918
- fshr-1 (G-protein coupled receptors family 1 profile domain-containing protein): (RNAi) WBPaper00067603
- lys-7 (Lysozyme-like protein 7): (allele) WBPaper00055320; (RNAi) WBPaper00027722
- clec-86 (C-type lectin domain-containing protein): (RNAi) WBPaper00027722
- hsp-16.20 (SHSP domain-containing protein): (RNAi) WBPaper00028419
- hsp-16.1 (Heat shock protein Hsp-16.1/Hsp-16.11): (RNAi) WBPaper00028419
- srz-97 (Serpentine Receptor, class Z): (RNAi) WBPaper00028419
- vit-6 (Vitellogenin-6): (RNAi) WBPaper00042464
- vit-3 (Vitellogenin-3): (RNAi) WBPaper00042464
- hsp-16.11 (Heat shock protein Hsp-16.1/Hsp-16.11): (RNAi) WBPaper00028419
- tol-1 (TIR domain-containing protein): (allele) WBPaper00004692
- clec-17 (CUB domain-containing protein): (RNAi) WBPaper00027722
- pkc-3 (Protein kinase C-like 3): (RNAi) WBPaper00033094
- vhp-1 (Tyrosine-protein phosphatase vhp-1;protein-tyrosine-phosphatase): (allele) WBPaper00049281
- umps-1 (Orotidine 5'-phosphate decarboxylase): (allele) WBPaper00055320
- hlh-30 (Helix-loop-helix protein 30): (RNAi) WBPaper00067603
- elt-2 (Transcription factor elt-2): (RNAi) WBPaper00028945; (RNAi) WBPaper00036722
- bus-8B (Alpha-1,3/1,6-mannosyltransferase ALG2): (allele) WBPaper00037686
- ist-1 (IRS-type PTB domain-containing protein): (RNAi) WBPaper00027722
- duox-2 (NAD(P)H oxidase (H2O2-forming)): (RNAi) WBPaper00035115
- xbp-1 (X-box-binding protein 1): (RNAi) WBPaper00043918
- srf-3 (UDP-galactose/UDP-N-acetylglucosamine transporter srf-3): (allele) WBPaper00037686
- daf-16 (Forkhead box protein O): (allele) WBPaper00041568; (RNAi) WBPaper00028945; (RNAi) WBPaper00036722
- bus-17 (Hexosyltransferase): (allele) WBPaper00037686
- bus-4 (N-acetylgalactosaminide beta-1,3-galactosyltransferase): (allele) WBPaper00037686
- vit-5 (Vitellogenin-5): (RNAi) WBPaper00042464
- skpo-1 (Peroxidase skpo-1): (allele) WBPaper00044963
- hsp-90 (Heat shock protein 90): (RNAi) WBPaper00028419
- gly-13 (Putative alpha-1,3-mannosyl-glycoprotein 2-beta-N-acetylglucosaminyltransferase): (RNAi) WBPaper00028824
- tir-1 (ADP-ribosyl cyclase/cyclic ADP-ribose hydrolase;NAD(+) hydrolase tir-1;Sterile alpha and TIR motif-containing protein 1): (RNAi) WBPaper00031023
- mdt-15 (Mediator of RNA polymerase II transcription subunit 15): (allele) WBPaper00056290
- bli-3 (Dual oxidase 1): (allele) WBPaper00033445; (RNAi) WBPaper00035115
- elt-3 (Transcription factor elt-3): (RNAi) WBPaper00032031
- clec-60 (VWFA domain-containing protein): (RNAi) WBPaper00027722
